Organism: Xenopus tropicalis
Source: Alliance of Genome Resources disease annotations
Evidence codes: IEA electronic annotation

Associated genes (1):
- copg1 (COPI coat complex subunit gamma 1): implicated via orthology, IEA based on COPG1 (Hsa)

Disease: immunodeficiency 128
A T cell, B cell, and NK cell deficiency that is characterized by the onset of recurrent bacterial and viral infections in the first year of life and that has material basis in homozygous mutation in the COPG1 gene on chromosome 3q21.
Identifier: DOID:0061093
Synonyms: IMD128
Parent terms: is a autosomal recessive disease; is a T cell, B cell, and NK cell deficiency
